# Kdm5b

Organism: Mus musculus
Source: miEAA, TransmiR Transcription factors precursor

microRNAs (1):
- mmu-mir-6236
